Organism: Homo sapiens
Source: DGIdb

Targets (12):
- ABCB1 (ATP binding cassette subfamily B member 1): PharmGKB
- CYP2B6 (cytochrome P450 family 2 subfamily B member 6): PharmGKB
- HLA-C (major histocompatibility complex, class I, C): PharmGKB
- HLA-DQA1 (major histocompatibility complex, class II, DQ alpha 1): PharmGKB
- HLA-DQB1 (major histocompatibility complex, class II, DQ beta 1): PharmGKB
- HMOX1 (heme oxygenase 1): PharmGKB
- HPX (hemopexin): PharmGKB
- METTL14 (methyltransferase 14, N6-adenosine-methyltransferase non-catalytic subunit): PharmGKB
- METTL3 (methyltransferase 3, N6-adenosine-methyltransferase complex catalytic subunit): PharmGKB
- NAT2 (N-acetyltransferase 2): PharmGKB
- RIPOR2 (RHO family interacting cell polarization regulator 2): PharmGKB
- SOD2 (superoxide dismutase 2): PharmGKB

Compound: Drugs For Treatment Of Tuberculosis
